# hemoglobin biosynthetic process

Organism: Rattus norvegicus
Source: Gene Ontology annotations
Aspect: biological process
Evidence codes: IBA biological aspect of ancestor; IEA electronic annotation; ISO sequence orthology; ISS sequence or structural similarity

The chemical reactions and pathways resulting in the formation of hemoglobin, an oxygen carrying, conjugated protein containing four heme groups and globin.

Genes annotated directly (7):
- Alas1 (5'-aminolevulinate synthase 1): involved in, IBA
- Alas2 (5'-aminolevulinate synthase 2): involved in, ISS; IBA; ISO
- Epo (erythropoietin): acts upstream of or within, ISO
- Hif1a (hypoxia inducible factor 1 subunit alpha): acts upstream of or within, ISO
- Inha (inhibin subunit alpha): involved in, ISS; IEA; ISO
- Inhba (inhibin subunit beta A): involved in, ISS; IEA; ISO
- Snx3 (sorting nexin 3): acts upstream of or within, ISO

Identifier: GO:0042541
Synonyms: haemoglobin biosynthesis; haemoglobin biosynthetic process; hemoglobin anabolism; hemoglobin biosynthesis; hemoglobin formation; hemoglobin synthesis
Parent terms: is a macromolecule biosynthetic process; is a hemoglobin metabolic process
